Organism: Homo sapiens
Source: Enrichr library CellMarker 2024
Set type: marker genes of a cell type
Resource: http://bio-bigdata.hrbmu.edu.cn/CellMarker/

Genes (21):
CDH9 CUEDC2 FLRT2 GPC3 GPX7 IGFBP5 IL11RA ITM2A LHFPL6 LRRC17 MEOX2 MFAP4 MGP PCOLCE PI15 PLAC9 PRAF2 RAB23 RAMP2 RCAN3 SFRP2

Gene set: PROCR+ Progenitor Cell Small Intestine Human
